Kinase: PBK (PDZ binding kinase)
Species: Homo sapiens
Database: KEA3, PhosphoSitePlus 2021 library
Content: substrates from PhosphoSitePlus

Substrates (6):
- GPSM2 (G protein signaling modulator 2)
- H3C1 (H3 clustered histone 1)
- JUN (Jun proto-oncogene, AP-1 transcription factor subunit)
- PRDX1 (peroxiredoxin 1)
- TP53RK (TP53 regulating kinase)
- ULK1 (unc-51 like autophagy activating kinase 1)
